Organism: Mus musculus
Source: Enrichr library ChEA 2022
Set type: target genes near binding peaks of a transcription factor in ChIP experiments
Resource: https://maayanlab.cloud/chea3/

Genes (2119):
Nckap5, Dnaja4, Cpsf6, Otud1, Paqr9, Schip1, Tgif2, Eif3k, Tmcc2, Camta2, Stk25, Ttc28, Galnt16, Chrd, Sntb1, Slc16a14, Ndst1, Aqp11, Cox8a, Nol6, Mrps28, Azi2, Fgf11, Borcs5, Lmnb1,
Sema4b, Slc2a3, Midn, Mthfsd, Rgs3, Ak8, Ttc39b, Mvb12a, Azin2, Cacna1a, Hpca, Radil, Acsl1, Cpsf1, Ypel1, Sall3, Pde3a, Txndc12, Extl3, Slc45a3, Faap20, Nfkbiz, Rfx4, Prkaca, Prcd, Erf,
Reep3, Med25, Senp6, Klhl5, Lrrc9, Rapgef3, Hint2, Fbln1, Phospho1, Wwc2, Zpbp, Rnf114, Habp4, Itpr3, Ano8, Tgfa, Idh3a, Gfod1, Zbtb34, Kif27, Sez6l, Usp46, Stt3b, Cdc42bpb, Sqle,
Mast3, Zc3h8, Elovl1, Tns3, Cep68, Bbs9, Tspan13, Srcin1, Ate1, Usb1, Ndufaf3, Pcdh17, Plcb4, Hs1bp3, Optc, Ppip5k2, Pcgf5, Hdac6, Klc1, Frmd4a, Tango6, Itga2b, Nek9, Ifngr1, Tmpo,
Pip5k1c, Sertad1, Zbtb39, Maco1, Marchf9, Cav1, Man2a2, Mtcl2, Brd2, Sptbn1, Fat3, Evi5, Scrn1, Samd1, Aopep, Gpr155, Rilpl1, Srp19, Ptprm, Aip, Akt1, Ptgr2, Jund, Dlx1, Cmtr1,
Pld5, Tada1, Dlat, Rnf182, Srpk2, Cnnm2, Best1, Ube3a, Gucd1, Ptpn1, Brwd1, Kif13a, Pgr, Sh3pxd2a, Mmp17, Usp34, Slc39a3, Rpl27, Parp6, Cacng4, Myo1c, Fkbp4, Grik2, Sorbs3, Fech,
Vcp, Kcnj4, Smim14, Jun, Rsad1, Sh3glb1, Megf11, Pparg, Myb, Ptbp3, Tafa5, Kcnb2, Caprin1, Cnn2, Atp7b, Pabpc1, Mtfr1, Abtb2, Esco1, Tex26, Sel1l3, Orai1, Gnpnat1, Creld1, Nnat,
Foxo1, Adgrg1, Klc2, Mpped2, Adam19, Pitpnc1, Bend7, Nol4l, Zpr1, Ppia, Spats2l, Zbtb20, Galnt13, Spns2, Chd9, Mtcl1, Aatk, Fnbp1l, Skap2, Iqch, Lgals12, Tcaim, Tspan9, Tmsb10, Svip,
Foxo6, Tmem151b, Myo10, Kctd21, Arhgap27, Arhgef1, Rad51c, Naxd, Tm7sf3, Pds5b, Ndrg1, Ahcy, Cdc73, Celf2, Wac, Rgs10, Slc27a1, Osbpl9, Vdac3, Snai1, Degs1, Klhl2, Mc4r, Tomm40, Cbfa2t3,
Bspry, Lmo3, Kank1, Plekha6, Nkd1, Gabbr1, St3gal3, Ccdc69, Abca3, Ppp6r3, Fbxo32, Snx7, Naa16, Limk2, Arl10, Sgms2, Shd, Afg1l, St8sia5, Cdh7, Grhl3, Akna, Prkag2, Gse1, Cdkn1c,
Adsl, Gart, Trir, Cux1, Fth1, Rnf11, Pcsk5, Coro1c, Nbeal1, Amfr, Pcbd2, Dhrs4, Nanos1, Xpo4, Peli2, Actrt3, Synj2bp, Tomt, Grin2b, Cyth1, Nherf2, Tmem109, Hmga2, Wdr89, Dennd4a,
Appl1, Zmym4, Sgpl1, Tle4, Dvl3, Mkrn1, Cux2, Dusp22, Grik3, Grik4, Whamm, Dzip3, Appl2, Clybl, Plcl2, Pheta1, Myef2, Sh3rf3, Rps29, Kbtbd11, Tdrd6, Cpsf2, Dab1, Mzt1, Rflnb,
Rnf130, Igsf3, Mrps16, Ss18, Lrch1, Ercc6l2, Baz1a, Gls, Gls2, Ubash3b, Tshz3, Mmp16, Usp47, Rplp2, Tbc1d12, Fbxo3, Ldb1, Ppp1r26, Ccdc18, Dhrs13, Dlg5, Fzd8, Fat4, Afg3l2, Enpp1, Rasa4,
Ropn1l, Kif18b, Akt3, Snx2, Cbln2, Jag2, Pkdcc, Acvr2a, Stat2, Fmn2, Unc5d, Tgfbr1, Bcl11b, Tdg, Atp8b1, Ccdc158, Grm7, Oga, Cnot8, Gramd1a, Sertad3, Nhsl1, Scaf11, Mical3, Mdga2,
Kif20b, Mpp3, Vax1, Brinp1, Dus3l, Etv5, Vmac, Enox1, Mxi1, Itpa, Zbtb43, R3hdm2, Gpr45, Srgap1, Cdkl1, Sgip1, Src, Crim1, Rfc2, Dedd, Gria1, Hes1, Il6st, Tox3, Lbh,
Intu, Snapc3, Aldh9a1, Ccne1, Tsen34, Mpdu1, Slc25a36, Tbc1d5, Ephb3, Rhno1, Hdac2, Iffo1, Ccdc126, Speg, Htr6, Pced1a, Kctd6, Map3k12, Il17d, Mpnd, Psen1, Cib2, Zfp41, Cpne2, Nr3c1,
Lrp1, Plin3, Brsk1, Paip1, Trim65, Sec11a, Rcor2, Fign, Bcar1, Dach1, Lfng, Sox12, Rrbp1, Tor1b, Fbxl19, Slc38a1, Swsap1, Tenm4, Ccdc149, Snx18, Ntn1, Usp25, Rnf217, Sdc1, Pou3f1,
Plk2, Mis18bp1, Ppp3cc, Znrf3, Cirsr, Pard6g, Tsks, Rfwd3, Mier2, Map2k5, Lrrc4b, Miga2, Lgr4, Zc3h3, Nck1, Zbtb14, Frrs1l, Whrn, Cbarp, Reck, Dusp15, Camsap1, Ube2c, Hdgf, Pknox2,
Rybp, Btbd17, Asphd2, Cacnb4, Hspb6, Cnnm4, Khk, Erc1, Rnf111, Lgi2, Mrpl35, Gpsm1, Brf1, Ppp4r2, Zbtb12, Tob1, Cep164, Pappa, Tacc3, Hnrnpl, Csnk1e, Gaa, Ncoa3, Nr4a1, Ncald,
Ddit4, Cnn3, Trim3, Ppp3ca, Ppp1r10, Mfhas1, Wsb2, Ankrd10, Urm1, Tent5a, Hs6st3, Crocc, Zfp64, Shb, Agk, Cdk2ap2, Dnah2, Kif2b, Gipc2, Rgmb, Esyt1, Xbp1, Catsperz, Mlxip, Cxcl12,
Kdm3b, Ankrd39, Cic, Gnaq, Psmb3, Memo1, Snx9, Vstm4, Retreg1, Foxk2, Fbrsl1, Katnal1, Pdlim7, Uck2, Fam3c, Tyms, Arhgap31, Cmtm6, Hcn1, Ggnbp2, Mindy1, Actl6b, Pacsin1, Mmd2, Kcnq3,
Setbp1, Ntng1, Auh, Ankhd1, Casp9, Pum1, Padi4, Gfpt2, Rab4b, Lrig3, Piezo1, Acvr1c, Pofut1, Usf1, Htatip2, Cdh4, Nin, Scn5a, Sorcs1, Clk3, Cd82, St3gal5, Brk1, Gsdme, Prxl2b,
Kif5c, Ccndbp1, Triqk, Dab2ip, Sh3bp2, Kif16b, Depdc5, Farp1, Srsf10, Odf2, Pja2, Foxp2, Cox5a, Gabbr2, Slc16a1, Agrn, Trnau1ap, Lpar5, Hspa12a, Dot1l, Fkbp8, Camk1, Dkk3, Slc16a7, Gnai1,
Dennd4c, Slc25a23, Tbx6, Ubxn11, Unc13a, Tnip1, Itfg2, Rims1, Lmtk3, Caskin2, Dbr1, Ndufb8, Ints8, Mat2a, Map4k4, Ttyh3, Rpp40, Cnst, Pcsk7, Rab30, Ywhag, Ipmk, Ephb1, Spock2, Cd276,
Insm1, Vsig10l, Ttc39c, Wwtr1, Insyn1, Gadd45gip1, Cep85l, Edem1, Ppcs, Ormdl1, Nr2c2, Dennd2a, Dll3, Il10rb, Gtf2ird2, Nr2c2ap, Prr36, Pbx2, Pm20d2, Fbxo4, Itgbl1, Zfp36l2, Zxdc, Dcbld1, Stag1,
Mrpl20, Pacsin2, Chka, Gtpbp2, Lrig1, Nr6a1, Yipf1, Suz12, Slc8a2, Tcf4, Dazap1, Abhd3, Igf1r, Magi2, Rps6ka3, Pfas, Prickle1, Lrfn4, Donson, Tmem278, Tapbp, Atp8a2, Prkce, Ddr1, Adcy5,
Usp32, Col15a1, Naglu, Ckap4, Serpini1, Ndufs8, Cuedc1, Celf1, Snx30, Lypd6, Lrrc4c, Cnot11, Arf1, Prep, Apba1, Kdm1a, Mrnip, Kcnc1, Phyhipl, Nrxn2, Cluh, Slc39a11, Dexi, Mdm4, Syt7,
Nmnat3, Trim8, Vezf1, Mypop, Tex14, Pdk1, Bcat1, Hspd1, Bdh1, Laptm4b, Rai1, Pde10a, Haus4, Hps1, Ifit2, Hip1r, Mtss2, Galk1, Srf, Snf8, Tcp11, Slc41a2, B4galt4, Hunk, Bin1,
Dtwd2, Pou2f2, Cybc1, Slc29a4, Lpgat1, Rcan1, Rcn1, Sox11, Hip1, P2ry1, Spin1, Gmds, Robo2, Tspan2, Rps6ka6, Hdac7, Synj1, Zdhhc17, Ncam1, Tshz2, Morn4, Myo1b, Efna2, Dhx37, Pex11g, Nans,
Hs6st1, Nr2f6, Ccdc33, Atp6v0d1, Ece1, Colgalt2, Ubxn1, Plxdc2, Nipsnap3b, Slc35f5, Ubqln4, Fam13b, Samd14, Cox19, Sbno1, Smurf1, Tor1a, Epb41l5, Bora, Cachd1, Ntmt1, Pik3cd, Tesmin, Hint3, Sptb,
Macrod2, Jade1, Abca7, Rims2, Det1, Borcs6, Krcc1, Fads2, Eif1b, Lhfpl2, Shf, Atn1, Xxylt1, Snx21, Jam3, Abhd11, Mta3, Ptma, Pank4, Ghr, Fads3, Kif26a, Med13l, Rell2, Uggt2,
Zbtb16, Polg, Vldlr, Galnt10, Tox, Aspscr1, Setx, Plxna1, Adra2a, Ckb, Fnta, Cyth3, Ankrd40, Eif3c, Clasp2, Nsmce4a, Socs1, Mllt10, Abhd10, Klf10, Ubr5, Rnf216, Diaph2, Pim3, Marchf3,
Rab43, Cnp, Arrdc2, Kctd12, Sh3gl1, Pipox, Daam1, Syt1, Socs6, Ccdc71l, Aamp, Mapk6, Tmcc1, Tjp2, Wdr41, Rspo2, Tmem108, Lrfn5, Ptprn2, Ptpn3, Pdzrn3, Clec11a, Tbc1d8, Cwf19l2, Psmd9,
Serp2, Atox1, Stim2, Tnk2, Bsn, Pfkfb3, Tmem126b, Prx, Adnp2, Marchf10, Uqcrc1, Adcy3, Rexo1, Wasf2, Cilp, Riox2, Hectd2, Cflar, Col25a1, Dock3, Irf2, Ccdc107, Spata7, Nup210, Acer2,
Golm1, Tet3, Kctd15, Iffo2, Csrp2, Jag1, Napsa, Insyn2a, Polr2i, Snx3, Kdm2a, Tmem259, Rb1cc1, Tcf12, Sugct, Draxin, Ergic1, Cxxc4, Dnajc1, Eif4e2, Dlgap3, Dhx40, Rarg, Zscan18, Mob3b,
Ptpn2, Asl, Ctnnbip1, Ryr3, Smim38, Utrn, Ap3m2, Plpbp, Pnkd, Shisa6, Dok6, Nfkb1, Efna4, Map2k6, Tbc1d9, Zswim6, Ankrd44, Ciz1, Npas3, Fgfr2, Hexa, Rgs12, Fgfr3, Rnf180, Rufy3,
Mcph1, Elmo1, Med21, Sympk, Tns1, Tmcc3, Gpm6b, Tmem150c, Lpcat3, Plk1, Rbfox1, Fndc4, Chst12, Dlgap5, Klf3, Tram1, Tspan5, Gclm, Ubiad1, Zzz3, Nxpe3, Carns1, Jph4, Rnf19b, Jdp2,
Ppp1r12a, Alpl, Zbtb40, Smo, Smox, Got2, Dop1b, Hhat, Tmem117, Fbxo31, Crtc3, Luc7l3, Nptx2, Map4k3, Sike1, Mgrn1, Nat8l, Gpd1l, Kcnv1, Iglon5, Scarb1, Syn1, Napepld, Plcb3, Cnnm3, Pak1,
Fasn, Slc35f3, Mtx1, Tshz1, Tmc7, Fscn1, Xrcc3, Pclo, Mier3, Thsd7b, Irf2bp2, Gpcpd1, Lpcat4, Nudt1, Ncoa1, Arid3a, Dhx32, Pkig, Ripor1, Patl1, Eml2, Kcnip3, Slco5a1, Plekha5, Mbnl1,
Nfib, Nfe2l2, Ptpn11, Ing2, Chrnb2, Atp6v1f, Ctbp2, Kcnn1, Arhgef17, Rps6ka1, Mpg, Bnip2, Chpf, Gdpd5, Ston2, Qrsl1, Zmym1, Bloc1s3, Itga6, Cdk17, Ripply2, Gpr150, Sema3f, Lonrf1, Ccdc6,
Rhoc, Tex261, Sall1, Sestd1, Nrcam, Klf13, Slit1, Cd2ap, Negr1, Zfat, Kat5, Podxl2, Pcdh1, Prkab1, Ccdc122, Abat, Msi1, Unc119, Ptprj, Ctbp1, Luzp1, Mettl21a, Traf3, Bcr, Nkd2,
Mlc1, Ext1, Atp9a, Cxxc5, Suox, Ankrd13d, Atp6v1e1, Spaca6, Slc44a1, Casd1, Vps35l, Dlk2, C8g, Etnk1, Znrf4, Macf1, Hspa4l, Slc19a2, Nktr, Polr2e, Eif5b, Phactr2, Nol4, Usp4, Dleu7,
Slc25a13, Yeats4, Nampt, Lix1l, Dhx34, Klf12, Sertad2, Decr1, Nphp3, Keap1, Gid4, Ino80b, Med12l, Dnajc21, Vps72, Rfc5, Spc24, Tle5, Rngtt, Sim2, Fstl1, Mfng, Tspan33, Zscan22, Arhgap4,
Tspan12, Sirt5, Dll1, Hdhd5, Nrg1, Kctd1, Ltn1, Tex15, Rcor3, Cmip, Gtf2a1l, Map2, Nab1, Rgl2, Socs5, Aff3, Abhd6, Cse1l, Lrrc1, Gab1, Phc1, Oaz2, Zbtb7a, Nr2c1, Ubl5,
Triobp, Zdhhc7, Tbl1xr1, Dnajc11, Rasgrp2, Hcn4, Rorb, Maml3, Sorcs3, Gas2l1, Kif21a, Golga4, Elovl4, Hes6, Tll1, Mlycd, Vps54, Trim62, Syndig1l, Npepps, Fbxo41, Hdgfl3, Il3ra, Ache, Manf,
Tmem132e, Slco3a1, Polr1b, Rpa2, Nufip2, Mybl1, Smarca2, Gde1, Rnf146, Adgrl3, Rab40b, Pink1, Dlx5, Tmed1, Tysnd1, Cand1, Ifnar1, Wdr1, Arnt, Erbb3, Ubp1, Map4k5, Ldlrad4, Prrt4, Hdhd3, Fry,
Ado, Adnp, Pnpo, Ryr1, Epn2, Rnf19a, Zdhhc20, Ncoa2, Foxred2, Ptprs, Samd5, Reln, Smarcd3, Kdg4, Nt5dc2, Paxip1, Ldlrad3, Magi1, Rif1, U2af2, Tax1bp3, Ank1, Amigo2, Slc1a5, Kif26b,
Plekhf2, Ranbp17, Kank2, Spryd3, Chac1, Syt6, Tmem143, Rnf125, Calm3, Smc5, Mfap4, Guf1, Agap1, Ube2v1, Acyp1, Ust, Cops7b, Efna5, Ctdsp2, Dnajc22, Nrip1, Epha4, Ass1, Rora, Abcb10,
Lasp1, Tprn, Zcchc10, Mesd, Dhcr7, Nkain3, Zfand4, Ube2o, Ap5b1, Cfap97, Nwd1, Epha7, Fut9, Lrrc8c, Slc3a2, Akip1, Fam107b, Acaca, Crybg3, Rgma, Cyb561, Nfat5, Phc2, Pigz, Arid2,
Ocel1, Smg9, Bbs10, Cacna2d3, Hpcal1, Cln8, Zcchc24, Sall4, Upp2, Tbk1, Amz1, Cnrip1, Inpp1, Gng4, Uimc1, Nrg3, Ppp1r3c, Cd44, Unc119b, Gng12, Gdf15, Izumo4, Lrpprc, Fosl2, Disp1,
Atg10, Nrp1, Lims1, B3gat3, Dusp28, Ank2, Ing4, Vav2, Syngr1, Ptms, Efr3a, Phc3, Zfyve9, Tom1l2, Egr1, Ggh, Fam110a, Eif5a2, Sh3rf1, Cltb, Cdk13, Elac1, Cblb, Mapk8ip2, Tcf20,
Plekhg2, Grid1, Pex7, Rfx7, Epop, Lrp2, Fam151b, Myrip, Slc22a15, Shc1, Glis2, Dusp7, Sos1, Sema6a, B4gat1, Kcnk10, Mme, Ttc39a, Dgkq, Fkbp9, Ptprg, Tsc22d1, Wdr4, Eml5, Dram1,
Prdm11, Inava, Ccnq, Cep120, Rwdd3, Slc7a6, Ccdc3, Per2, Cfap54, Vash1, Taf2, Tmem200c, Eeig1, Hmgxb3, Cdh22, Camsap3, Mllt1, Vta1, Med15, Ankrd52, Pgls, Park7, Asic2, Amotl2, Kat2b,
Enc1, Eno1, Rasip1, Slc25a38, Fis1, Nwd2, Prr5, Gtf2i, Tjp1, Arhgap29, Stk38, Tac4, Cecr2, Bcl9l, Gpr3, Cplane1, Ppa1, Ccdc14, Apba3, Plekhg1, Optn, Lratd1, Zbtb4, Ndufaf8, Myh10,
Homer3, Twsg1, Dpysl5, Ccdc177, Gas7, Apbb2, Psat1, Sntg1, Nova2, Cyp11a1, Syt3, Nadk2, Taf13, Baz2b, Unc80, Sema4g, Erich2, Ino80e, Ndufb7, Usp33, Pcgf2, Nog, Slc1a4, Stat5b, Frmd4b,
Gtf2ird1, Dcph1, Etfb, Tmem229b, Mn1, Nt5dc3, Znrf1, Snx5, Hivep2, Chtop, Bbip1, Sema6b, Mex3a, Scyl3, Pou2f1, Strip2, Reep6, Ssh1, Sh3kbp1, Marchf2, Lamc1, Chsy3, Tmem132c, Ago2, Cox20,
Dnmt3a, Ism2, Tmem70, Nsf, Yaf2, Lypd6b, Jarid2, Ptbp2, Dbn1, Map3k5, Tmem134, Ccar1, Etfa, Psmb10, Mcm6, Prkaa1, Rassf4, Atf7, Emid1, Med16, Mcl1, Hat1, Usp11, Tnik, Smtn,
Rars2, Slc23a2, Gnpda1, Tmem243, Hif3a, Lingo1, Klhl23, Fkbp5, Bend4, Atxn1, Camkv, Chd2, Slc8a1, Vps26c, Carmil1, Cep41, Mrps25, Iqsec1, Fchsd2, Acbd3, Macroh2a1, Sdc3, Clmp, Samhd1, Mnd1,
Azin1, Fmnl2, Mthfd1l, Scn3b, Pik3ca, Git2, Tanc1, Grin2d, Cox5b, Nlgn1, Ehmt1, Ric1, Galc, Ndnf, Gnas, Nicn1, Ppm1h, Map3k20, Mpv17l2, Gemin5, Sfxn5, Zbtb44, Sf3b1, Chrm3, Sox30,
Smim20, Hecw2, Med1, Igf2bp3, Ubr2, Slc39a6, Fez1, Lzts1, Gpat4, Dpf1, Neu1, Stard6, Amz2, Khdrbs3, Pex5, Slc4a3, Cap1, Efnb2, Dnmbp, Slain2, Pla2g6, Rims3, Nr4a3, Rnf20, Timp3, Jade2,
Caprin2, Fam221a, Tfap4, Resf1, Gabrb2, Lrp1b, Zfhx3, Acp4, Mtmr7, Gadd45a, Tiparp, Jazf1, Sgk3, Slc15a4, Rap1gds1, Ets2, Tmem64, Ddhd1, Rnf2, Ccdc13, Lrfn1, Fgf16, Kcnma1, Nfic, Csrnp1,
Prom1, Rpl3, Phactr4, Syt17, Tyk2, Ppp6r2, Rasl11b, Ccdc71, Itsn2, Vti1a, Ndufa3, Cenps, Clcn2, Rae1, Elovl2, Yif1b, Brat1, Nefm, Clptm1l, Plekha8, Pde4d, Asxl3, Rassf2, Trip11, Elfn2,
Cep135, Dgke, Epha10, Cabin1, Ptov1, Pld1, Fmc1, Dlgap1, Nova1, Spire1, Rb1, Slc24a2, Rapgefl1, Mkrn2, Rpl7l1, Carhsp1, Igfbp4, Rev1, Fabp7, Shank3, Fahd1, Neo1, Rell1, Nectin1, Pkd2,
Ndufs7, Pds5a, Epm2a, Dclk2, Bicral, St8sia3, Tmem165, Med26, Mgat1, Ttll12, Slc16a9, Jmjd6, Arhgef10l, Pip5k1b, Gast, Syne2, Agpat3, Vps37c, Ibtk, Tada3, Zdhhc2, Ubtd1, Mthfd2, Slc6a17, Naf1,
Rcn2, Xrcc5, Plxnc1, Lrp3, Zfp37, Fignl1, Iqank1, Mctp1, Trerf1, Rack1, Jtb, Nt5c, Cap2, Arl15, Plxdc1, Ppp1r9a, Kcnt2, Sh3glb2, Mbd3, Exosc8, Hspa13, Mpp2, Lyzl4, Camk4, Sorbs1,
Iqgap2, Scamp5, Sox5, Agap2, Sox13, Phf3, Wdhd1, Vcl, Iba57, Macroh2a2, Galnt2, Bcat2, Unc79, Eif4g3, Zbtb46, Il18, Apba2, Larp1b, Vwa8, Nuak2, Pbx3, Fah, Rpf1, Ncor2, Relb,
Lin28b, St7, Hecw1, Dact1, Tent4b, Inpp4a, Chrna7, Tfdp1, Nlrx1, Ttc9b, Adgrl2, Sowaha, Nedd4l, Nectin3, Arrb2, Atp11b, Slc6a9, Syt14, Fance, Vps13d, Ptprz1, Prpsap2, Dync1i1, Tmem268, Rbpj,
Xk, Eapp, Trim59, Fxr2, Scmh1, Wnt16, Stxbp5, Zmym2, Edrf1, Synj2, Eogt, Rhof, Abracl, Srrm4, Pdcd6ip, Stx17, Rbm26, Igdcc4, Ptch1, Wnk2, Osbpl10, Cbx1, Zbed3, Chkb, Tnrc6c,
Castor2, Mark4, Ctnna3, Cttnbp2, Cadm2, Rrm2b, Lemd1, Fat1, Stk33, Fam20b, Afdn, Pyroxd2, Dap, Setd1a, Igsf9b, Coprs, Polr3h, Morc3, Hsph1, Nfatc4, Marcks, B3gat1, Isoc1, Sh3gl3, Echdc2,
Nherf1, Baz1b, Ttc7b, Junb, Agps, Tmeff2, Pnpla6, St8sia1, Rgs7bp, Kdm4b, Slc24a3, Dpp6, Ramac, E2f7, Rab26, Slc46a3, Grb14, Sv2b, P3h2, Ccdc9b, Asb4, Nefl, Wdfy3, Wrnip1, Phlda3,
Eml1, Gli2, Fubp3, Bhlhe40, Cep126, Megf8, Stra6, Nipsnap2, Efemp2, Aunip, Gsk3b, Bmper, Rassf8, Rap2a, Rnase4, Sfmbt1, Atp10d, Ssbp4, Lman1, Ptp4a3, Klf11, Sh3d19, Lrrc3, Pcbp4, Dvl2,
Tspan14, Stard10, Snx33, Tmem44, Atxn7l3, Prcc, Dtd1, Bcl10, Plekha3, Pcsk2, Tmed2, Mapk8, Rbfox3, Rcan2, Vdac1, Tacr1, Atrnl1, Mfap3l, Grid2, Zmiz1, Tmem240, Bbx, Nelfcd, Rel, Tcf3,
Ap1b1, Slc16a6, Cog1, Lrrc43, Cdyl, Thra, Cpsf4l, Cnih2, Cutc, Tasor, Npc1, Ppp1r15b, Metap1d, Fzd2, Ctsa, Stxbp4, Slc39a8, Sephs1, Mtfp1, Clstn2, LTO1, Unc45b, Herpud2, Zc3h14, Asb5,
Atp8a1, Tpgs2, Gnai2, Ap3b1, Snx4, Homer1, Exoc7, Krt10, Ddb2, Syt12, Scube1, Arrb1, Sun1, Pdp2, Gmnn, Dnmt3b, Kif1b, Kdelr2, Auts2, Dazl, Klf5, Tbl2, Enpp4, Rhcg, Ccdc171,
Cbx8, Emb, Cgrrf1, Cd47, Srl, Tspan18, Cd55, Lpp, Ctdsp1, Rnaseh2b, Ncam2, Nanos3, Dagla, Tox2, Crtac1, Camta1, Smco4, Gnb4, Srebf1, Papss2, Tctn2, Slc38a6, Rpusd4, Pcm1, Bbc3,
Agbl5, Anp32a, Shld1, Xylb, Adamts10, Mtif2, Cdc14b, Myh14, Map3k14, L3hypdh, Neurod2, Axin2, Pank3, Sema4c, Dph3, Ginm1, Plekhf1, Psmd13, Zfand2a, Dcun1d4, Gab2, Coq10a, Meis1, Lsm10, Dact3,
Dtx1, Zeb2, Irs1, Mical2, Mospd3, Rbl1, Cct2, Lypla2, Ctnnb1, Aloxe3, Smyd3, Lsamp, Elf2, Ano1, Tspyl5, Asap2, Atg4d, Vps37d, Fhl2, Oxr1, Cacng7, Map1b, Ankrd6, Cox6b2, Pspc1,
Trak1, Arl5a, Ssbp3, Arv1, Ttpa, Prtg, Exd1, Mbd2, Atp1a3, Trim46, Ptdss2, St18, Agbl4, Serpine2, Usp12, Chd7, Rgs8, Ago4, Anks1b, Egfl7, Runx1t1, Cldn22, Ngef, Tarbp2, Cmtm3,
Urgcp, Atg4b, Nat14, Ppm1l, Pdzd2, Mbd6, Ralgapa2, Polr3e, Cxxc1, Limd2, Enah, Plekho2, Camkk2, Pprc1, Pten, Ttc17, Tbkbp1, Ctnnd2, Ccdc142, Slk, Slc12a5, Sesn1, Usp37, Tenm3, Abcc5,
Msrb3, Sgms1, Ostf1, Plppr3, Fam110b, Klhl26, Kdm2b, Fcho2, Lrrc32, Pcid2, Grm4, Rhoq, Arhgef25, Coq10b, Rtbdn, Agpat1, Ablim3, Foxn3, Tm6sf1, Ctnnal1, Dpp9, Tmeff1, Fntb, Kif5b, Slc35d1,
Slc35b1, Mynn, Pdlim4, Ktn1, Clpb, Rap1b, Adamts3, Pdcd2l, Mios, Cnot1, Arc, Myc, Pard3, Dnajc10, Slc8a3, Cdc14a, Tjp3, Cbx2, Slc30a4, Vhl, Dnajb2, Ncoa7, Taf5l, Mxra7, Impdh1, Dyrk2,
Gpatch3, Cacna1b, Bmp1, Gadd45g, Washc1, Rnf220, Rps19, Notch1, Usp10, Ebag9, Eef2k, Gramd4, Ddah1, Rtraf, Stx11, Lmo1, Dhtkd1, Lrrc41, Ppp2r3a, Nbea, Fam114a1, Mims2, Pctp, Klf15, Coa6,
Nxph3, Chchd1, Wasf3, Cdh2, Dpysl3, Pnkp, Ppp1r12c, Rps13, Asf1b, Inafm1, N4bp2, Ahi1, Ier2, Spag4, Rassf3, Btn1a1, Dcp1a, Txndc15, Htr7, Dusp23, Fam169a, Fsd1l, Fbxo47, Unc5c, Tyro3,
Pyurf, Cerkl, Kansl1l, Zdhhc14, Ccm2, Skil, Kazn, Slc6a6, Hacl2, St6galnac6, Gcfc2, Kyat3, Nbeal2, Ppid, Cdip1, Gtf2e2, Pam16, Sox4, Spg7, Slc67a2, Carmil3, Ppm1m, Anapc7, Itpr1, Pdp1,
Pdlim1, Magi3, Zfyve27, Olfm2, Fut8, Got1, Ncan, Osbpl2, Pop5, Rest, Eif4ebp2, Rab3a

Set: CHD4 35695185 ChIP-Seq nicBasalRootGanglia Mouse Embryo
Study: PMID:35695185
